# dermal

Organism: Homo sapiens
Source: Harmonizome dataset GeneRIF Biological Term Annotations
Set type: biological term
Association: gene-biological term associations from literature-supported statements describing functions of genes
Measurement: association by literature curation

Genes (279):
RELA, BMP1, SLC23A1, LAMA5, IRF1, MYC, MESP1, CXCL5, SPAG9, SIRT6, TNC, CTSL, ENG, CKAP4, LTB, UCHL1, MME, GALP, SPARCL1, DEK, MAPK9, LTBP4, F2, STAT1, FBN1,
ITGA1, GSTP1, CXCR6, TIMP1, CXCL9, TGFB1, CD36, TAC1, IL31RA, NFKB1, IL1RN, HTR1A, IL1A, FCGR3B, ZBTB7B, MIR99B, SFN, AGTR1, DEFB4A, PIK3CA, CTSG, MMP13, NFIB, MAPK3, PEPD,
IL10, MIR155, FGF7, GDF15, PDGFRB, SERPINE1, MMP19, IL15, ACTA2, PRKCD, CXCL8, HSPA8, CDH1, GZMB, CD40, NCK2, DNMT1, F7, IL18, PTGER2, TGM2, S100A6, EGF, MC4R, FKBP14,
MIR21, ITGAL, CXCL16, ALDH1A1, COL1A1, ELANE, DKK1, STS, FGF2, FBN2, AGTR2, EDN1, BTG2, ICAM1, PLD1, TOP1, AKT1, IGF2, LMNB1, DCN, MIR99A, TCF4, IL3, RCN1, CDH2,
MYB, OXT, SMAD3, CCR6, ITGAM, SOX9, AKT3, WNT3A, CD207, SLC23A2, ETS2, IGF1, CCL17, FOXC2, TGFBR2, ADORA2B, HAS2, DAPK1, CCL26, ESR1, LMNA, NGF, PLOD2, CLDN5, SPP1,
CTSK, EPO, TMA7, CDK3, SIRT1, CTSV, FABP5, SERPINH1, THY1, HGF, IL33, MMP1, HRH1, CYP19A1, MTOR, POMC, TGFB1I1, IL1B, TET3, CD70, TNIP1, RLN2, SMAD5, MMP3, VCAN,
RNASE3, BMP6, VEGFA, LTA, BDNF, COL1A2, FBLN5, AGER, XBP1, PTGS2, MAPK14, PORCN, MAPK1, CASP3, CDH11, SERPINB2, BCL2, IL4, SMAD7, JUN, F3, VIM, ASF1A, JAM3, CCR7,
HTR2A, BPI, ABCC6, CXCL1, PLSCR1, MIR100, SMAD4, MAPK8, TET2, SRD5A1, COL3A1, FOXP3, FCGR2A, CRABP2, TWIST2, SP3, CDK8, PDGFA, MMP7, HSPB8, ID1, CTNNB1, SP1, PDGFB, CCDC80,
TLR3, ECM1, ESR2, BMP4, AGT, CDKN1A, CCR3, IFNGR1, CAMP, NGFR, HSD11B1, KLF4, ADORA2A, DDR1, TIMP2, FLT4, FLI1, ANG, MMP2, PIK3CG, MIF, IL13, CCN2, ACVRL1, CNR1,
TIMP3, IFNA2, F2R, TNFRSF8, TERT, F12, CTSB, CDKN2A, CYP26C1, TP53, RB1, CD274, AR, NR1I3, CD209, ITGB1, PTEN, F10, AQP3, CXCL10, HIF1A, VCAM1, F13A1, SRD5A2, ANGPT2,
SMAD1, IL6, TNF, UHMK1, DCT, BAX, TRPA1, ITGB4, MDM2, NES, MSN, THBS1, IFNG, CXCR3, ADAMTS5, CAV1, SELE, MC1R, ITGB2, CD1A, SPINT2, NTRK1, FN1, ETS1, IGF1R,
NCK1, LGALS3, CX3CL1, HABP2
